med-1 (GATA-type domain-containing protein)
Caenorhabditis elegans, ChIP-Atlas target genes

Method: ChIP-seq peaks within 5 kb of the transcription start site, averaged over public experiments; at most 1,000 genes are listed

Genes ranked by mean peak score (1000):
pef-1, fbxa-55, F52G2.3, nas-6, nlp-46, lgmn-1, T28H10.2, Y50D4B.2, idpp-2, 2L52.1, cTel55X.1, clc-22, Y14H12A.2, Y14H12A.1, frm-5.2, pan-1, mlcd-1, idhg-1, pot-3, C24H10.4, C24H10.3, nas-30, vha-19, Y55H10A.2, C55C3.8,
Y69E1A.1, npr-30, fbxa-6, cTel54X.2, sri-63, btb-17, F39E9.14, dnc-6, Y54E10A.10, nsph-3.1, spe-48, spgt-1, srbc-27, T27C5.10, hex-5, lgx-1, C54G7.1, sol-2, pbs-5, dus-2, Y54E5A.8, K05C4.2, K05C4.10, fld-1, dnj-29,
ndua-2, rnf-5, rnf-121, hrde-1, ccdc-55, C16C10.4, vha-7, C26H9A.3, atx-2, ecps-1, Y73F4A.2, Y73F4A.1, lgc-26, pudl-2, pudl-1, clec-80, Y54G2A.48, srsx-25, Y62E10A.3, W02A2.8, ssna-1, rps-24, nog-1, ears-2, T07A9.15,
T07A9.14, uncp-18, rpc-2, nmad-1, hach-1, F09F7.6, Y80D4G.2, R13A5.11, B0403.6, Y46G5A.39, ttr-17, nhr-244, ZK1025.8, ZK1025.2, tig-2, F39G3.3, gtnt-28, cutl-18, T03F7.7, nlp-56, Y57G11C.8, Y57G11C.1130, sre-1, luc-7L, B0495.9,
B0495.7, Y102F5A.1, nas-29, F58A6.5, F58A6.1, pat-3, metl-6, ccdc-47, ZK1058.3, srh-24, sao-1, algn-13, R10D12.13, R10D12.10, prhg-1, srg-45, frm-7, F55C5.17, C46F11.4, wve-1, R06C1.4, Y49G5A.1, pes-10, lgc-35, swsn-3,
clec-9, nhr-259, set-25, npp-18, efhc-1, fbxa-75, fbxa-28, fbxa-35, mec-6, W02D3.4, W02D3.13, vps-39, ins-10, F09E5.8, nssp-17, trf-2, ttc-36, mtcu-2, tag-290, sas-5, piit-1, idpp-16, ule-5, Y62H9A.8, Y62H9A.7,
stha-3, ssp-36, msp-79, unc-85, scc-1, rpn-5, krr-1, gei-6, F10G7.9, C13F10.7, C05C8.5, haf-7, secs-1, prp-38, plrg-1, C29A12.22, lbp-6, Y48D7A.1, Y41G9A.6, asna-1, F44E7.5, F44E7.4, hmp-2, K05C4.8, K05C4.7,
K05C4.4, srb-16, smg-2, haf-6, sre-23, nol-16, fitm-2, ZK265.7, ndx-8, Y48G10A.2, str-57, str-56, nhr-102, mtss-1, mig-22, Y81B9A.2, Y81B9A.1, K02D10.3, K02D10.2, K02D10.1, fbxb-99, Y8A9A.2, sre-47, Y39G8B.9, Y39G8B.13,
Y39G8B.10, mogs-1, hrg-5, hrg-4, alh-3, srg-34, Y46G5A.28, Y20F4.4, fbxa-183, F44E7.7, ZK1086.3, ZK1086.2, R148.4, R148.3, spe-41, K01A11.3, C34C12.2, C34C12.12, C34C12.1, Y7A5A.7, nlp-55, ftt-2, mrps-28, Y43F8C.9, Y43F8C.7,
Y43F8C.6, H19J13.2, C04B4.6, C04B4.1, ogr-2, let-268, pqn-21, cye-1, acdh-5, fbxc-23, csp-1, csc-1, clec-146, srv-22, srv-21, srv-19, Y119C1B.3, F09E5.7, nhr-281, F28H6.7, cyp-33C9, Y73C8C.4, usp-4, mpk-2, F09C12.2,
idpb-3, C04G6.11, idpb-1, W03C9.2, W03C9.1, unc-30, best-2, F55A11.7, F55A11.6, F55A11.11, B0564.2, xpg-1, ucr-11, tre-1, spg-20, dad-1, F57B10.8, slc-25A26, cfim-2, D1046.2, D1046.18, D1046.16, fbxc-44, fbxc-43, Y34F4.3,
clc-23, C16A11.2, hsp-60, Y22D7AL.9, Y22D7AL.10, wrt-3, cng-3, lgc-13, gly-13, col-181, W03G11.3, W03G11.2, B0416.7, B0416.2, C04A11.5, C04A11.2, C04A11.1, rtfo-1, Y14H12B.2, Y14H12B.1, K09G1.1, hxk-2, cdk-9, fbxa-169, C31C9.9,
clec-180, cec-4, F32E10.5, pgm-2, gcy-33, ccm-2, F57F5.3, cpr-9, spe-12, pgap-1, ima-1, dvc-1, T19B10.5, T02E1.2, srj-6, srh-246, srh-245, F31F4.17, str-66, rab-19, mdt-9, lsm-3, emc-3, Y62E10A.23, Y62E10A.20,
Y62E10A.13, gei-1, dnj-5, col-99, Y75D11A.6, C04A2.15, sec-15, cpf-2, F56A8.5, C28G1.6, C28G1.2, math-33, lmtr-3, erfa-3, etfr-1, K03A11.1, C53C7.3, Y20C6A.4, srxa-8, srd-43, srd-42, fbxa-190, F56C3.7, F46G10.1, cpn-3,
Y61B8B.3, F31E9.6, plep-1, nxnr-1, cat-2, srv-14, srt-28, C24B9.3, gst-11, vep-2, pdl-1, C27H5.6, W02H3.3, K08D8.6, K08D8.12, K08D8.11, K08D8.1, pnk-4, ets-5, egas-3, egas-1, col-42, srh-209, Y51A2B.9, Y51A2B.16,
C06G1.1, rpn-7, F49C12.9, F49C12.7, F49C12.12, F49C12.11, nemt-1, spn-4, spe-39, ZC404.2, ZC404.15, Y57E12B.4, ugt-24, clec-135, acd-5, C49A9.6, C49A9.5, C49A9.10, C16A11.7, str-222, str-221, Y46H3D.1, sre-2, sfxn-5, lron-4,
chst-1, C41C4.9, fbxa-221, elk-2, cnnm-3, clec-265, M02F4.2, tasp-1, rnf-113, hpl-2, dpy-28, K01G5.10, snx-17, C17H11.6, C17H11.4, lgc-21, mpz-6, arrd-2, Y51B9A.6, Y51B9A.5, xnd-1, ubc-7, tbg-1, rpac-19, pvf-1,
madf-11, Y39A3CL.7, wdr-37, ZK380.2, rad-54.B, arf-6, Y116A8C.9, Y53G8AR.1, vet-6, uba-5, syf-1, coq-4, clec-53, T03F1.12, spe-15, pgl-2, F37F2.2, set-15, nhr-104, Y95D11A.1, R11E3.1, tmed-13, acr-25, Y73B6BL.27, sulp-3,
srz-9, fbxa-77, fbxa-76, fbxa-208, mtp-18, fbxa-222, bca-1, T13C5.6, C14F11.7, dbd-18, W04G3.11, spcs-3, dpf-6, M106.8, K12H4.6, K12H4.5, K12H4.3, mals-1, C53C11.4, unc-41, H09F14.1, nlp-76, nhr-17, twk-5, ttr-18,
npp-8, ced-2, B0334.13, usp-5, ssp-16, nmrk-1, T27A3.8, nse-1, T27A3.5, Y57G11C.51, lec-4, gmeb-3, tres-1, msrp-2, haf-9, ceh-76, Y97E10AL.1, R11.4, F23A7.8, F23A7.4, pamn-1, Y38F2AR.12, Y119C1B.11, C46C2.7, C46C2.5,
ufl-1, klp-18, cogc-2, C06G3.3, C16B8.4, C16B8.3, C16B8.2, ubr-4, ssb-1, glb-27, decr-1.2, col-128, acbp-1, M04B2.7, swt-4, lron-10, hpr-9, hil-3, dhs-8, cysl-2, K10H10.5, K10H10.4, sys-1, eif-3.C, T23D8.3,
Y43F8B.2, C44F1.1, shw-1, ran-3, hel-1, C26D10.4, C26D10.3, mrck-1, F31F7.2, ttr-6, hic-1, fbxl-4, npl-4.1, F59E12.6, F59E12.15, scrm-2, ZK1053.2, ZK1053.1, tir-1, mom-1, lev-9, tbc-20, srt-11, srd-58, srd-56,
pcrg-1, maoc-1, cat-1, acdh-12, W01D2.6, W01D2.3, W01C8.5, E04F6.6, rps-28, Y41D4B.4, klp-6, C45G9.6, ets-10, cka-2, aat-3, smvt-1, C52B9.19, ceh-39, T26C11.9, T26C11.8, col-94, col-93, col-92, msp-51, msp-113,
ZK354.7, ZK354.6, str-115, clec-223, clec-222, nfm-1, anmt-2, srxa-9, srg-64, nhr-255, glr-5, clc-3, ZK563.2, ZC178.2, thoc-5, syx-16, mrpl-39, morc-1, haf-4, gly-7, ZC155.4, Y32G9B.1, W04C9.9, W04C9.6, W04C9.2,
tba-7, sor-3, pugs-8, C04E7.1, praf-3, nap-1, D2096.7, F55G7.5, F55G7.3, F34H10.5, F34H10.3, natb-1, aqp-10, ZK1321.4, nssp-22, psmd-9, hrpl-1, adal-1, C44B7.11, F46G11.4, F13D11.3, rbm-5, mrpl-23, fars-1, ech-1.2,
T08B2.15, oac-29, atg-18, F41E6.12, egl-17, ckb-3, ckb-2, ckb-1, B0310.1, unc-58, Y67D8B.5, Y67D8B.3, C04G6.6, C04G6.2, C04G6.13, str-176, oat-1, che-10, inft-2, far-4, C02B4.3, T22F7.1, F42D1.4, ZK622.5, ZK622.4,
ZK622.1, gap-2, ZK899.6, znf-207, pfd-4, dnj-2, Y32H12A.1, B0035.3, B0035.22, B0035.13, nst-1, mrpl-10, cct-4, swt-5, haao-1, acs-14, sna-1, dlst-1, W02F12.4, F46C3.7, rps-3A, ndg-4, ifet-1, mstr-2, mihp-1,
gst-29, gst-28, gst-27, gst-26, C01A2.1, sre-20, ZC455.1, wdr-83, pals-27, pals-26, lrr-1, F33G12.3, B0284.3, Y73B3A.4, Y41E3.19, Y41E3.13, rnp-6, rde-10, pink-1, nhr-277, mog-5, lin-2, fbxl-3, wht-2, catp-8,
C10C6.13, srz-6, col-85, pugs-7, T21B4.15, unc-87, F14B4.1, F31C3.6, ZK380.6, C15C6.1, mel-46, lsy-13, gtsf-1, T06A10.107, Y40A1A.3, pqn-91, pqn-90, arrd-1, Y73F8A.10, T04B8.5, T04B8.1, srw-63, F32B4.8, F32B4.1, F20B6.9,
H03A11.2, nhr-291, nhr-247, nhr-246, ttm-5, Y105E8B.9, arrd-15, C02F12.8, C01C4.3, tyr-5, alg-2, twk-48, gpdh-2, dhhc-4, sto-2, rsl-24D1, npp-14, cel-1, tbx-38, srd-74, C24H11.5, C24H11.2, C24H11.1, npp-4, gid-1,
Y54E5A.5, R05G9.1, C56E6.2, ttc-7, hlh-33, ddp-1, C30E1.4, lido-15, ins-32, F54D10.5, F54D10.4, rbd-1, abhd-11.1, Y41G9A.17, F32B4.5, phm-2, F32B4.2, mxl-1, lin-32, T06A10.106, F56F4.4, F56F4.3, sepa-1, pck-2, R11A5.6,
noca-1, him-17, cni-1, nspc-20, nspc-19, nspc-18, nspc-17, nspc-16, sri-5, rsr-1, rpl-3, pigl-1, brc-1, acs-19, F28D9.4, C18H7.1, spd-5, npp-6, fezf-1, Y38H8A.12, ugt-62, mrps-34, cisd-3.1, M88.3, mltn-13,
F15A8.1, sms-3, Y22D7AL.6, srpa-68, srh-16, rskd-1, clc-21, col-72, clec-126, W09G10.9, ser-2, Y53C10A.6, Y116F11A.6, flp-23, F22B7.9, F22B7.3, cest-16, gtr-1, dyf-17, bed-1, F25E2.2, rocf-1, pqn-71, sra-27, mrpl-12,
mpz-3, ins-37, Y39A1A.22, Y39A1A.21, Y39A1A.20, W09D10.5, dbd-6, F18C5.5, F18C5.10, F08G2.5, F08G2.4, stg-2, sir-2.4, simr-1, Y4C6B.3, Y4C6B.2, F12D9.2, C06A5.3, ZC334.7, Y71A12B.12, ints-8, ins-13, hlh-27, acdh-2, C17C3.24,
stim-1, srt-52, src-1, gpcp-2, gei-4, ajm-1, Y57G11C.22, Y57G11C.20, T03G6.3, T03G6.1, K02C4.5, K02C4.2, F47E1.1, B0348.1, nep-25, lec-5, ZK1248.17, H41C03.3, let-504, F56C3.8, F56C3.10, dph-6, srrt-1, zhp-3, tomm-20,
tnsl-1, snb-2, rfgp-1, F23H12.3, C14B9.3, clec-264, Y47H10A.5, Y47H10A.4, Y47H10A.3, ndua-1, F31D4.5, srz-32, rpl-11.1, pygl-1, npr-13, grd-3, grd-13, T22F3.2, T22F3.12, C04C3.7, Y73B3A.8, Y73B3A.11, pgp-1, cul-6, F54H12.4,
F54H12.2, F54H12.10, C29E4.9, C29E4.11, xol-1, col-185, H06A10.1, F43C9.2, F43C9.1, nspg-4, ZK816.3, ZK816.1, F11D5.1, tmem-258, mdt-6, Y57E12AR.1, Y57E12AL.6, Y57E12AL.2, Y57E12AL.1, nssp-53, rpn-8, plc-2, mrps-6, egg-5, cyn-7,
cyn-3, bath-36, Y75B12B.3, Y75B12B.13, Y75B12B.11, R12E2.11, M57.2, F41D9.2, nas-10, lge-1, K09C8.9, K09C8.2, K02B2.6, nhr-41, srz-5, oac-12, irld-1, clec-125, Y49F6B.14, ztf-13, snt-5, sec-3, odr-7, fust-1, T18D3.9,
T18D3.1, T07F8.1, C27H5.2, slc-25A37, metl-1, cisd-1, Y51B9A.7, W02B12.16, ngat-1, med-2, brd-1, K04C2.5, K04C2.2, upp-1, cdh-9, Y81B9A.3, ril-1, hda-1, R02D5.8, ven-1, C53A5.17, C53A5.16, cdc-48.1, C06A1.7, C06A1.6,
rgs-8.2, rgs-8.1, fbxa-41, fbxa-40, F20B10.3, nuo-2, ceh-90, T10E9.6, cpg-22, T10E9.14, K05F1.6, Y58A7A.2, Y58A7A.1, cox-6A, cah-1, alh-1, ufm-1, tsct-1, try-3, tomm-7, tag-307, sre-13, rpl-35, paqr-1, coq-5
